TG(14:1(9Z)/18:2(9Z,12Z)/18:2(9Z,12Z))
Homo sapiens, Harmonizome dataset HMDB Metabolites of Enzymes

Link: http://www.hmdb.ca/metabolites/HMDB48077
Set type: metabolite
Association: protein-metabolite associations by manual literature curation
Measurement: association by literature curation

Genes (34):
LIPE PNLIPRP1 SLC27A1 PNLIP CES1 APOA4 APOB LPL MOGAT2 MOGAT3 APOA5 CEL LIPC CPT1A PNPLA3 MTTP MOGAT1 CPT2 PNPLA4 LIPG P4HB APOA1 MGLL LIPF CPT1B
DGAT1 CETP APOC3 PLB1 LIPA CD36 PNLIPRP2 DGAT2 APOE
